Organism: Drosophila melanogaster
Source: Alliance of Genome Resources disease annotations
Evidence codes: IEA electronic annotation

Associated genes (1):
- ND-B12 (NADH dehydrogenase (ubiquinone) B12 subunit): implicated via orthology, IEA based on NDUFB3 (Hsa)

Disease: nuclear type mitochondrial complex I deficiency 25
A nuclear type mitochondrial complex I deficiency that has material basis in homozygous and compound heterozygous mutation in the NDUFB3 gene on chromosome 2q33.1.
Identifier: DOID:0112067
Synonyms: MC1DN25
Parent terms: is a autosomal recessive disease; is a nuclear type mitochondrial complex I deficiency
